mitotic cell
Homo sapiens, Harmonizome dataset TISSUES Text-mining Tissue Protein Expression Evidence Scores

A cell that undergoes mitosis: a process that takes place in the nucleus of a dividing cell, involves typically a series of steps consisting of prophase, metaphase, anaphase, and telophase, and results in the formation of two new nuclei each having the same number of chromosomes as the parent nucleus. (BRENDA Tissue and Enzyme Source Ontology, BTO_0001476)

Set type: tissue
Association: protein-tissue associations from automated text-mining of biomedical literature
Measurement: association by text-mining

Genes (526):
CDK1, AURKB, PLK1, NUMA1, INCENP, H3-3A, H3-3B, H3-7, CCNB1, BUB1B, CDCA8, H2AX, BUB1, CDC20, TP53, SPO11, CEP192, PLK2, ATM, CHEK1, RAD52, RAD51, CDC25C, KIF11, CENPE,
SPC24, CDC14A, RAD21, RAD50, PCNA, ITIH3, BUB3, KIF23, NDEL1, CENPF, KBTBD8, BIRC5, PCNT, RANGAP1, CNTLN, ESPL1, SGO2, NDC80, CENPB, MRE11, MAP4, TOP3A, SGO1, NUF2, RAD54B,
DCTN1, KHDRBS1, LRPPRC, MAP7D3, TUBA1A, PAFAH1B1, ANLN, NUCLEOLIN, PIP4K2C, ECT2, KIF18B, ZW10, PTPA, KIF24, DUSP11, RNF8, MAP1S, NEDD1, FBLL1, TOP3B, PTTG1, CKAP5, KIF2A, AURKC, PCGF6,
C6orf89, RNF168, DNAH12, DNAH14, WEE1, FIGN, NUP188, SYCP2, DCP1B, NPM1, NEK2, DNAH5, TPX2, NUDC, ZWINT, USO1, AUNIP, TACC3, PRKDC, GEN1, DYNC1H1, SLBP, CENPH, CDC25A, H2BC26,
H2BC18, H2BC9, H2BC5, CDK2, REC8, DNAH9, H2BC1, CDC7, RAB11FIP3, NSUN2, CASP3, MCM4, PLK3, RBBP6, CDKN1A, H2BC4, H2BC7, KATNB1, BLM, CDC25B, LMNB2, CDC27, RARRES1, MCM2, SACK1D,
SEPTIN2, DHX8, SMC3, CPAP, FBXO5, STOM, CENPS, FZR1, MOB1B, MAP2, TRIP13, DLGAP5, CDK5, HDAC9, SLX4, MAPT, AURKA, SEPTIN5, SPAG5, RANBP2, CCND1, NUMB, HMG20B, PLK4, USP16,
LSM11, SMARCA1, KIF2C, CCDC8, RB1, VPS36, KIF20A, KIF4A, MARCHF5, RAD51C, DNTT, NUP50P1, MKI67, VWA5A, UHRF1, MDC1, SRC, SKIC8, UBTF, FIGNL1, EPB41, TERF1, NUP50, TOPBP1, NUP93,
HSF2, ZWILCH, SPC25, KATNA1, SRSF10, AMPH, L3MBTL1, CDK4, RACGAP1, GMNN, SYCP3, ALPG, ARHGAP19, ALPL, ALPP, WDHD1, RGPD3, ENDOG, ANAPC1, CENPC, TSNAX, PHRF1, NUP98, BRD4, RCC2,
PDS5A, MSH4, PPP1R12C, NOLC1, MSN, DCX, HMGN2, CALM3, CALM2, TRIB1, CALM1, VBP1, TOP1, PPP2R3A, H3-5, NEK7, MASTL, DIS3, TERF2, TBL1XR1, CLIP1, MEI1, MOB1A, RMI1, CNTROB,
SESN3, DDX52, MTOR, MUS81, WRN, CEP135, PIN1, GORASP2, GZMH, NCAPD3, LBR, NSMCE2, BRCA1, XRCC6, MCM7, WEE2, CDK7, NUP155, TPR, CSPP1, DCTN2, NEK9, PARP1, XRCC3, CECR2,
SETDB1, OXSR1, UBE2H, MYLK, DNMT3B, LZTS2, FOXK2, FANCD2, ZFTRAF1, SRSF2, SMC4, NIPBL, MAP2K1, ESCO1, KDM4C, RBFOX3, H2AC7, H2AC14, H2AC12, RAN, H2AJ, MACROH2A2, H2AC17, H2AB2, H2AB1,
H2AZ2, FEN1, H2AC11, ZHX2, NUCKS1, MCM3, KIF15, DCP1A, H2AC8, H2AC4, NES, KIF18A, E2F4, EXO1, NUP107, NUP153, ERBIN, SIRT2, PIAS3, PIK3C3, MACROH2A1, DCP2, SUMO1, CSN1S1, TAOK1,
RBM8A, PRKN, SMARCA4, SMC5, GOLIM4, KIF14, H4C15, H4C8, H4C9, H4C2, H4C1, H4C11, H4C6, H4C12, H4C5, H4C4, H4C3, H4C14, RMDN3, H4C13, H4C16, MDM2, BARD1, SUV39H1, SMC2,
CDK19, MAGOH, REM1, GFAP, UXT, KPTN, MCRS1, OBSL1, CCNB3, KDM4A, HSF1, PPP4C, RAB34, CCNG1, CCNB2, LIG4, RHOB, DLGAP1, CRB2, MAGOHB, PTPN1, NEK6, PPP1CA, BRCA2, SUMO3,
KIF22, CKAP2, XRCC4, CSNK1D, AIFM1, SYN3, MAPK6, CUL7, EIF3F, PDCD2, DNMT1, PPP2CA, RBM14, PPP2R2A, MAF1, CC2D1A, YWHAE, NOP2, RPL34, AKAP8, APLP2, SRSF9, SUMO2, RNMT, MPP3,
SP100, ODC1, AKT1, KDM4B, CKAP4, EGFR, ATRX, ARHGAP35, DYRK1A, LZTS1, RECQL, RECQL5, CETN1, HNRNPC, PKP4, ATR, CUL4B, SESN1, PSIP1, ODF2, SLC10A3, MAP7, CDK5RAP2, SMC1A, AJUBA,
MSH5, PIP4K2A, PPP2CB, MAN2A1, YBX1, SAR1B, NDE1, HMGB2, HSPA4, MYCN, BAX, PITPNM1, HSPA8, TRIB2, ING2, SLC25A26, CDC42, RDX, MMUT, SRSF1, CCNA1, TRRAP, H2AC20, H2AC19, H2AC18,
DNM2, ERCC5, WDR1, ENO2, TNC, LMNA, NUP62, PHIP, MYC, TUBGCP4, SPTB, GPR132, TFG, MSC, DLG1, MAD2L1, MLF1, ALMS1, HMGN1, SMARCA2, RPS6KA1, HNRNPK, CDKN1C, DENR, PPP6C,
RASSF1, FBXW7, RANBP1, SEPTIN11, PHF1, UBE2B, PPP5C, U2AF2, TOP2B, PPP3CC, CDK13, BBS4, USE1, RAD18, MGAT5, FN1, CCDC88A, SEPTIN6, ILK, PPEF1, DES, ING3, BNIP2, PPP1CB, CDT1,
UBE2I, CDC16, RANBP3, RAC3, RPS3, CSNK2A1, RAC1, EPB41L2, ANK1, PPP3CB, SLC25A1, MCM6, DNAH8, APAF1, UBE2A, CIB1, MAP4K2, PPP1CC, STAC, CRYAB, PSMB1, RAD9A, NOTCH1, GSK3B, SMARCA5,
MAPK14, OLIG2, ZBTB20, HOXD3, NSL1, PPP3CA, MARK2, YWHAH, GJA1, FAIM2, RPTOR, UBE2C, SRSF3, NASP, STK3, DDX19B, ARHGAP1, TNK2, RPS6KB1, MBTPS2, FMN1, USP7, TBX5, HSP90AA1, EIF4G1,
GLB1
